Organism: Mus musculus
Source: MSigDB 2026.2.Mm, GO molecular function

Members (770):
Blvra, Rnf2, Ptch1, Kat7, Neil3, Erap1, Cpn1, Agbl5, P2rx4, Slfn8, Acer3, Zmiz2, Trim67, Ide, Prkn, Mt3, Mmp21, Car6, Cul9, Trim41, Zzz3, Clip1, Rtn4ip1, Kat6a, Trim11,
Plscr1l1, Car3, Coq4, Sytl3, Adh6a, Cxxc5, Traf7, Nr1h3, Crip1, Trip4, Apex2, Timm8a1, Nr2f6, Zfp326, Rasgrp1, S100b, Smpd1, Zswim7, Rtl4, Lims1, Trim50, Brap, Trim39, Lhx5, Alkbh8,
Dtx2, Cad, Rabggta, Traf6, Thap11, Rnf217, Fntb, Cyld, Mmp13, Adamts9, Pglyrp4, Mmp14, Srek1ip1, Trafd1, Ski, Rnf139, Gch1, Slc4a8, Pikfyve, Pla2g15, Mmp3, Prdm9, Pnma3, Adamts20, Trim12c,
Zfp830, Prkca, Traf5, St18, Mycbp2, Uba5, Slc11a2, Rxrg, Adamts8, Zmym1, Car8, Alad, Tes, Marchf1, Zfp385c, Phf5a, Pml, Adamts15, Ptgr3, Kdm5c, Enpp2, Trim16, Ptpn1, Car10, Trim43a,
Rnf144a, Pole, Zcchc17, Ins2, Tmem163, Cpb2, Tnks, Enpep, Cpa3, Usp44, Usp16, Ubr2, Tada2a, Timp3, Rps29, Pex12, Wbp4, Setdb1, Zcwpw2, Nbr1, Rbx1, Trim27, Ciz1, Dpep1, Parp1,
Gata4, Trim35, Zfand1, Nr6a1, Aars2, Zzef1, Peg10, Zcchc24, Zbbx, Mmp1b, Lmcd1, Calb1, Zswim5, Prim1, Fbxo30, Rigi, Nr2c2, Trim31, Adh5, Mmp8, Kdm4a, Tet1, Morc2b, Phc2, Rnf31,
Pias1, Msrb1, Tab3, Sf1, Ltn1, Zfp638, Trim75, Rnf8, Zng1, Zfand4, Atxn7l3, Mmp24, Trim60, Kdm2b, Tesl1, Rnf41, Mtr, Rnf151, Adamts1, Rarg, Sirt4, Top3a, Samhd1, Tnfaip3, Agbl3,
Zfp330, Trim12a, Pola1, Cpz, Acmsd, Zfhx3, Zswim6, Nrg1, Nr5a2, Zswim8, Thrb, Mt2, Zgrf1, Cpa2, Zswim4, Birc5, D2hgdh, Myt1l, Zmpste24, S100a5, Mmp10, Supt4a, Zfp276, Cda, Trim15,
Prkcb, Lancl1, Pglyrp3, Ehmt1, Dnajc24, Marchf5, Ddah1, Car13, Pam, Rxrb, Utrn, Ubr4, Sod1, Sec23b, Sf3a2, Churc1, Esr2, Rorc, Car7, Rnf14, Adh1, Car9, Mmp20, Eprs1, Mid1,
Shank3, Tut1, Nos1, Dnajc21, Rchy1, Bhmt2, Rnf146, Hivep1, Zfand5, Adat3, Upb1, Afg3l2, Anapc11, Nsd1, Cxxc4, Slfn9, Crebbp, Car5a, Rabif, Qtrt2, Mmp11, Suv39h1, Slu7, Myo9b, Tnp2,
Agbl1, Polr2l, Rnf7, Nup153, Zfp37, Mpi, Zcchc9, Aebp1, Zmat1, Trim71, Vat1l, Snrpc, Ubr1, Trim72, Ikzf4, Adh4, Lig3, Siah1a, Esr1, 4931406C07Rik, Hrg, Nanos3, Mbtd1, Nr3c2, Alb,
Tnfsf10, Gtf2b, Adamts4, Apip, Pitrm1, Rbm20, Wt1, Nanos2, Phf8, Rictor, Ighmbp2, Setmar, Pter, Kdm1b, Lhx1, Nudt3, Siah2, Dtna, Zmym3, Nr1d2, Sec24b, Adh6b, Tk1, Herc2, Cpa1,
Adat2, Rnf144b, Otud7a, Mmp19, Fbxl19, Apobec1, Zmym6, Zmiz1, Dnpep, Trim17, Plscr1, Mib2, Smpdl3b, Apobec3, Trip12, Nsmce2, Ece1, Sytl4, Nfxl1, Zc3hc1, Hltf, Arih1, Car1, Zmat3, Dbf4,
Trim24, Mmp15, Rnpepl1, Pdxk, Akap8, Agtpbp1, Trim46, Eri2, Nr3c1, Mt1, Arih2, Traf3, Ppard, Ankib1, Adamts2, Gli2, Nr2f1, Cpm, Traf2, Hif1an, Pias4, Shh, Akp3, Hnf4g, Neil2,
Cnbp, Rag2, Aars1, Nt5e, Slc39a4, Rgn, Cdo1, Zfand2b, Ark2c, Zranb3, Car2, Pex2, Chordc1, Usp3, Rph3a, Drp2, Hhip, Trim68, Trim3, Tcea2, Rnf216, Morc1, Phf14, Aire, Alpi,
Sap30l, Usp39, Zmym5, Trim10, Tut4, Lin28b, Mid2, Tll2, Itgb1bp2, Sirt3, Car11, Trim38, Trim2, Rnf4, Egr1, Myt1, Ace, Kdm2a, Polr3b, Pex10, Bmp1, Zcchc4, Zswim1, Trim9, Kdm7a,
Supt4b, Slc30a7, Semg1, Agbl2, Otud7b, Zfp385a, Nanos1, Zmat4, Mib1, Trim14, Enpp1, Phf2, Ifih1, Dpys, Trim6, Usp49, Smpdl3a, Mmp9, Mmp23, Usp5, Zmat2, Sec23a, Dctd, Trim37, Scaper,
Usp45, Zcrb1, Trhde, Fnta, Mmp17, Zswim3, Trim59, Tcea1, Ada, Matr3, Usp51, Zbtb32, Blm, Glo1, Pdzrn3, Cpd, Trim43c, Rara, Tada2b, Trim26, Rc3h1, Zcchc3, Sqstm1, S100a6, Cpa4,
Litafd, Marchf3, Zfp407, Marchf7, Gatad1, Upf1, Dpp3, Nqo2, Naaladl1, L3mbtl3, Cpa6, Polr3a, Trim45, Pias3, Iscu, Lhx3, Prm2, Zfp318, Dytn, Nfx1, Sec24c, Esrra, Rag1, Bhmt, Pggt1b,
Cryz, Dmd, Zcchc8, Car5b, Zdhhc20, Trim29, Trim28, Polr2i, Rnf19b, Agbl4, Trim30d, Ikzf5, Thra, Tll1, Ttf2, Phc1, Tcea3, Marchf2, Cdadc1, Sirt2, Kdm5b, Atp7b, Cpxm1, Zfr2, Ppara,
Ears2, Nr4a2, Zglp1, Fbxo43, Srsf7, Zbtb48, Grin2b, Mybbp1a, Fbxo11, Dtx1, Zswim2, Esco1, Mmp12, Marchf8, Napepld, Gm45837, Nr1h2, Rnf19a, Astl, Sirt6, Spg7, Zpr1, Thap1, Rnf7l, Plscr2,
Zfhx2, L3mbtl4, Car14, Nr1i3, Rabgef1, Dusp12, Trim21, Trim42, Sec24d, Lvrn, Litaf, Zc3h12a, Adam33, Zfp593, Mmp28, Mmp27, Vdr, Msrb3, Zfand3, Cd4, Marchf9, S100a13, Nr2f2, Aicda, L3mbtl2,
Rtl3, Polr1a, Rxra, Mmp2, Grin2a, Traf1, Polr2a, Kdm4c, Itpr3, Rbbp6, Trim7, Dnmt1, Marchf11, Phc3, Rorb, Trim66, Dtx4, Sec24a, Glra1, Asah2, Trim23, Tet2, Zfand2a, Rnf125, Kmt2a,
Cxxc1, P2rx7, Trim40, Zcchc13, Hdac4, Tut7, Trim34a, Trim44, Npepps, Hdac6, Trim30b, Trim13, Tet3, Enpp7, Usp13, Polr2k, Brca1, Zcchc12, Nr2c1, Kcmf1, Cdip1, Usp33, Zcchc14, Qpctl, Gtf2h2,
Suv39h2, P2rx2, Zfr, Trps1, Abcc8, Trim34b, Ep300, Trim62, Gata2, Adamts5, Trim5, Smad3, Adh7, Birc2, Ptprz1, Timp1, Rbm4, Rnf167, Nr1i2, Pias2, Sord, Lin28a, Lhx4, Esrrb, Czib,
Zfand6, Zfp385b, Cpb1, Gatad2b, Dnlz, Zfhx4, Nr1d1, Morc4, Polr3k, Zfp512, Rbm4b, Cpxm2, Marchf4, Zmat5, Dhh, Ptms, Morc2a, Afg3l1, Rnf24, Car15, Prickle1, Mmp25, Rarb, App, Siva1,
Nr4a1, Bbox1, Zcchc10, Usp22, Nr4a3, Bmi1, Prickle3, Znfx1, Zmym2, Sf3a3, Polr1b, Nr5a1, Cpsf4, Rabggtb, L3mbtl1, Enpp5, Lactb2, Trim33, Trim55, Trim30c, Traf4, Trim30a, Lta4h, Pglyrp2, Zcchc2,
Gda, Vat1, Esrrg, Trim47, Hdac10, Nr2e3, Adam8, Nr1h5, Ar, Setdb2, Pparg, Trim58, Rora, Tab2, Hnf4a, Recql4, Lnpep, Aopep, Rnpep, Zftraf1, Kdm5a, Trim80, Pglyrp1, Trim32, Ehmt2,
Dtnb, Trim43b, Prickle2, Mmel1, Mep1a, Trim63, Pgr, Kmt2b, Neil1, Snca, Zmym4, Polr1h, Msrb2, Morc3, Zmynd11, Cpe, Zcchc7, Mefv, Zfp622, Anpep, Zmynd8, Marchf10, Fbxo40, Uhrf1, Trim56,
Galt, Timp4, Ubr5, Rnf145, Enpp3, Trim54, Mep1b, Gcm1, Rnf207, Nr2e1, Gata1, Gata5, Mme, Mmp16, Mmp7, Gata6, Zfp512b, Nudt12, Ubr3, Primpol, Prkcg, Cpa5, Gata3, Mbd1, Tars1,
Trim36, Nr1h4, Mdm2, Qpct, Usp20, Dhx58, Marchf6, Prickle4, Map3k1, Car4, Zfp711, Car12, Ubr7, Zdhhc15, Sirt5, Sobp, Siah1b, Timp2, Zfp346, Zcwpw1

Set: GOMF_ZINC_ION_BINDING
zinc ion binding
Exact source: GO:0008270
